# Pons, sensory related

Organism: Mus musculus (genes given as human orthologs)
Source: Harmonizome dataset Allen Brain Atlas Adult Mouse Brain Tissue Gene Expression Profiles
Set type: tissue
Association: gene-tissue associations by differential expression of gene across tissues
Measurement: gene expression by in situ hybridization

High expression (51):
- CDK1 (cyclin dependent kinase 1)
- PTHLH (parathyroid hormone like hormone)
- APOH (apolipoprotein H)
- PRAP1 (proline rich acidic protein 1)
- PKN3 (protein kinase N3)
- H2BW2 (H2B.W histone 2)
- CCT7 (chaperonin containing TCP1 subunit 7)
- GATA3 (GATA binding protein 3)
- TOP1MT (DNA topoisomerase I mitochondrial)
- ANXA9 (annexin A9)
- PTGER4 (prostaglandin E receptor 4)
- APLN (apelin)
- FGD4 (FYVE, RhoGEF and PH domain containing 4)
- GDF2 (growth differentiation factor 2)
- TSPO2 (translocator protein 2)
- ABHD16B (abhydrolase domain containing 16B)
- SRPRA (SRP receptor subunit alpha)
- PTPMT1 (protein tyrosine phosphatase mitochondrial 1)
- NSUN3 (NOP2/Sun RNA methyltransferase 3)
- TERF2IP (TERF2 interacting protein)
- TUBA1B (tubulin alpha 1b)
- ZNF48 (zinc finger protein 48)
- GDAP2 (ganglioside induced differentiation associated protein 2)
- GPR68 (G protein-coupled receptor 68)
- NUP42 (nucleoporin 42)
- CLEC11A (C-type lectin domain containing 11A)
- AP5Z1 (adaptor related protein complex 5 subunit zeta 1)
- CHCHD2 (coiled-coil-helix-coiled-coil-helix domain containing 2)
- PCDHGB5 (protocadherin gamma subfamily B, 5)
- SAMD11 (sterile alpha motif domain containing 11)
- TUFM (Tu translation elongation factor, mitochondrial)
- UFM1 (ubiquitin fold modifier 1)
- RHOBTB1 (Rho related BTB domain containing 1)
- TAF3 (TATA-box binding protein associated factor 3)
- LZTS2 (leucine zipper tumor suppressor 2)
- DNAJC18 (DnaJ heat shock protein family (Hsp40) member C18)
- JMY (junction mediating and regulatory protein, p53 cofactor)
- UBD (ubiquitin like modifier D)
- RILP (Rab interacting lysosomal protein)
- CRYGB (crystallin gamma B)
- MTO1 (mitochondrial tRNA translation optimization 1)
- TUFT1 (tuftelin 1)
- TPD52L3 (TPD52 like 3)
- ITGA8 (integrin subunit alpha 8)
- C14orf93 (chromosome 14 open reading frame 93)
- BPIFC (BPI fold containing family C)
- UBR7 (ubiquitin protein ligase E3 component n-recognin 7)
- SLC6A2 (solute carrier family 6 member 2)
- FKBP11 (FKBP prolyl isomerase 11)
- FHIP2A (FHF complex subunit HOOK interacting protein 2A)
- ADAMTS14 (ADAM metallopeptidase with thrombospondin type 1 motif 14)

Low expression (145):
OR56A3 TRIP13 ANKRD1 MIXL1 TAAR5 MEIOC SNAPC2 SLCO6A1 LYPD8 IL17F FOXG1 RBM44 CXorf65 KRTAP15-1 OTOA DTX2 CCT6B UGT3A1 AKNAD1 CCDC27 PMCH TMEM54 OR9Q1 SLURP1 SLC6A16
ADORA2A POLQ PLEK CPA5 TNFSF18 P2RY1 SLC25A43 DAPL1 PON3 GPR142 LEFTY2 PRPSAP1 OR4K1 CEP112 SLC25A29 RNF186 COP1 KRT6B PRC1 VPS51 CPSF4L MALL MAPK1IP1L DPPA2 CRHR2
ALOX12B SLC26A1 ZNF616 ZNF286A PCDHB5 GPR55 WIF1 MYO1H DOCK7 PGLYRP3 ABL2 ALPK1 C1QB TLR9 CCND2 NFYA FAM217B TPM3 LCN6 CTLA4 ZW10 AASS CSTF2T CSTA STX11
VIPR1 CDON ZNF799 MORN5 ALPI ST6GALNAC2 CAPSL CHRNA1 TMEM179B HFM1 GPR33 LRRK2 CFAP251 DDX19A CCND1 CRX LINGO2 MPL MGAM PCDH8 CD300LG GCFC2 RGN ASB2 TAS2R10
CCL5 GPR22 TMEM107 FBXL7 CYYR1 RFX6 ZFP64 KRT15 L3HYPDH CEP70 TMEM217 ROS1 PLIN1 ZNF341 CCDC185 FSHR VRTN KRT8 TMEM220 PUS3 NEURL4 GABPA DUSP2 TREM1 ZC3H12B
TSSC4 LRP2 TNFAIP2 ZNF428 SOCS3 GDA TRAPPC3L ACSS3 CCDC169-SOHLH2 PCSK4 REG4 SPATA24 TRAF4 LYPLAL1 KLRB1 RHAG LY96 GPER1 RHBG C4orf17
